# G05724UK

Organism: Homo sapiens
Source: Enrichr library GlyGen Glycosylated Proteins 2022
Set type: proteins carrying a glycan
Resource: https://www.glygen.org/

Genes (251):
CD109, NFASC, CEACAM5, FGL2, LAMB1, LGMN, COL5A2, UGT8, ERBB2, INSR, TOR1AIP1, THBS3, ALCAM, CD40, HPX, LIPJ, MPO, NAGA, SYPL1, ASPH, CALR, SSR1, HSPA13, TWSG1, FBN1,
SUN2, C2, CLN5, PLOD3, CEACAM8, PBXIP1, GP2, HEXB, ITGB3, SERPINA3, PSAP, PLBD1, EPHB3, TACSTD2, COL6A3, CERS2, ADGRV1, NRCAM, HYAL4, SIGLEC7, ITGB2, ELAPOR1, COL1A2, PXDN, AMIGO2,
LAMC1, ITIH4, NAAA, PCYOX1, SCGB2A2, ANPEP, TF, ADAM10, DPP7, PTPRC, PLXNB2, CD2, SEL1L, CTSD, CREG1, VTN, GPNMB, ERAP2, IL4I1, IFI30, ADAM9, MOGS, FN1, PPT1, PLOD2,
CTSZ, C4B, TNC, LRP1, HLA-DQA1, MUC5B, HLA-DRA, TMEM106B, C4A, FBN2, SIAE, CEACAM1, EPCAM, ITGAV, ERLIN1, COL6A1, SULF1, PRKCSH, PRCP, OS9, ARSA, CPQ, FBN3, LUM, CLPTM1,
SPPL2A, KIT, ENPP1, CILP, ITGA2, ITGA6, SORL1, ERLIN2, GLB1, FAM171A2, NCSTN, CD14, RPN1, GGH, VASN, TMEM245, HEXA, PLOD1, APMAP, VTCN1, HLA-DPB1, UMOD, M6PR, POMK, LRP1B,
EGF, APOD, LPO, MCOLN3, CLPTM1L, COLGALT1, P4HA1, PLG, JCHAIN, MAGEA2, PLBD2, ITGAM, REN, ERBB3, GNS, ARSB, SUMF1, LGALS3BP, BCAM, CLU, MIA3, HYOU1, TSPAN3, TPBG, SCG3,
THBS1, LAMA5, DAG1, COL5A1, CD47, LMBRD1, MAN2B1, NAGLU, CNNM4, ASAH1, COL1A1, EDEM3, TM2D3, SSR2, ACP2, LRP2, BACE1, NUP210, CD74, TOR1B, ADORA1, GALNS, IGF2R, UGGT1, CPD,
P3H1, HGSNAT, LTF, APOB, IFNG, TSPAN1, SIRPA, TMEM87A, DSC2, BSCL2, ITGB1, CTSA, PTTG1IP, FKBP9, ITGB6, LAMP2, LIPA, LCN2, SLC39A6, AZGP1, LAMP1, NAALADL2, OLFM4, DCN, CTSC,
LIPK, EGFR, CD4, SIGLEC8, COL6A2, C3, EPHA2, NCAN, MFAP4, HSP90B1, SIGLEC5, F8, TTC17, NPC1, TFRC, COL3A1, VWF, P2RX4, PLD3, ENTPD2, MXRA5, ATP6AP1, CDCP1, SERPINH1, COL12A1,
FSTL1, POSTN, GLA, PON2, PLAT, IGSF8, TG, ST14, SIRPB1, SEMA4D, PIGR, CRTAP, GAA, ATRN, MPZL2, KRT8, CRELD2, ITGB5, BSG, MRC2, RPN2, PTPRK, STT3B, FKBP10, PTGS2,
MFGE8
